Organism: Mus musculus
Source: miEAA, GO Annotations indirect mature

microRNAs (1):
- mmu-miR-1199-5p

microRNA set: lithium:proton antiporter activity (GO:0010348)
